Organism: Homo sapiens
Source: Rat Genome Database disease ontology annotations
Evidence codes: IAGP association of genotype and phenotype

Genes annotated directly (1):
- PRR12 (proline rich 12): IAGP from ClinVar; IAGP from ClinVar PMID:25741868; IAGP from ClinVar PMID:29758562

Further genes annotated to more specific terms (1):
- DAGLA (diacylglycerol lipase alpha)

Disease: Neuroocular syndrome
Identifier: DOID:9009291
Parent terms: is a Neurodevelopmental Disorders; is a Eye Abnormalities
Child terms with annotated genes: NEUROOCULAR SYNDROME 1 (1); NEUROOCULAR SYNDROME 2, PAROXYSMAL TYPE (1)
